Neuron, Cerebellar nuclei
Mus musculus, CellMarker 2.0

Cell Ontology: CL:0000540
Papers: Cerebellar nuclei evolved by repeatedly duplicating a conserved cell-type set. Science (New York, N.Y.) 2020 (PMID 33335034)
Tissue: Cerebellar nuclei
Condition: normal

Marker genes (4):
- Slc17a6 (solute carrier family 17 (sodium-dependent inorganic phosphate cotransporter), member 6): experiment (PMID 33335034)
- Slc6a5 (solute carrier family 6 (neurotransmitter transporter, glycine), member 5): experiment (PMID 33335034)
- Gad1 (glutamate decarboxylase 1): experiment (PMID 33335034)
- Snap25 (synaptosomal-associated protein 25): experiment (PMID 33335034)
